# AC006465.3

Organism: Homo sapiens
Source: miEAA, NPInter mature

microRNAs (118):
hsa-miR-103a-2-5p hsa-miR-1197 hsa-miR-1224-3p hsa-miR-1251-5p hsa-miR-1271-3p hsa-miR-129-5p hsa-miR-130a-3p hsa-miR-132-3p hsa-miR-134-5p hsa-miR-135b-5p hsa-miR-138-2-3p hsa-miR-141-3p hsa-miR-143-3p hsa-miR-144-3p hsa-miR-146a-3p hsa-miR-146b-5p hsa-miR-151a-3p hsa-miR-152-3p hsa-miR-154-3p hsa-miR-155-3p hsa-miR-15b-5p hsa-miR-16-1-3p hsa-miR-181b-3p hsa-miR-182-3p hsa-miR-184
hsa-miR-186-3p hsa-miR-190a-5p hsa-miR-190b-5p hsa-miR-195-3p hsa-miR-196b-3p hsa-miR-200a-5p hsa-miR-200b-5p hsa-miR-200c-3p hsa-miR-21-3p hsa-miR-212-5p hsa-miR-216a-3p hsa-miR-218-1-3p hsa-miR-219a-5p hsa-miR-22-3p hsa-miR-23a-3p hsa-miR-23b-3p hsa-miR-23c hsa-miR-27b-3p hsa-miR-28-3p hsa-miR-296-3p hsa-miR-299-3p hsa-miR-29a-5p hsa-miR-29b-2-5p hsa-miR-300 hsa-miR-301a-3p
hsa-miR-301b-3p hsa-miR-30b-3p hsa-miR-30d-3p hsa-miR-30e-3p hsa-miR-3118 hsa-miR-3129-5p hsa-miR-3167 hsa-miR-3184-3p hsa-miR-320b hsa-miR-320c hsa-miR-320d hsa-miR-323a-3p hsa-miR-329-3p hsa-miR-330-3p hsa-miR-331-3p hsa-miR-335-3p hsa-miR-339-5p hsa-miR-33a-3p hsa-miR-33b-3p hsa-miR-362-5p hsa-miR-3666 hsa-miR-3681-3p hsa-miR-376c-3p hsa-miR-377-3p hsa-miR-379-3p
hsa-miR-381-3p hsa-miR-382-5p hsa-miR-409-5p hsa-miR-410-3p hsa-miR-424-5p hsa-miR-425-5p hsa-miR-4262 hsa-miR-433-3p hsa-miR-4429 hsa-miR-4458 hsa-miR-4500 hsa-miR-450a-1-3p hsa-miR-4644 hsa-miR-4676-3p hsa-miR-4770 hsa-miR-4782-5p hsa-miR-485-3p hsa-miR-486-3p hsa-miR-487a-3p hsa-miR-488-3p hsa-miR-493-5p hsa-miR-494-3p hsa-miR-495-3p hsa-miR-497-3p hsa-miR-501-3p
hsa-miR-502-5p hsa-miR-542-3p hsa-miR-543 hsa-miR-5688 hsa-miR-582-3p hsa-miR-590-3p hsa-miR-6088 hsa-miR-613 hsa-miR-665 hsa-miR-668-3p hsa-miR-670-5p hsa-miR-6835-3p hsa-miR-6884-5p hsa-miR-7153-5p hsa-miR-758-3p hsa-miR-877-3p hsa-miR-9-5p hsa-miR-96-5p
